Organism: Homo sapiens
Source: miEAA, NPInter mature

microRNAs (3):
hsa-miR-2052, hsa-miR-4282, hsa-miR-629-3p

microRNA set: CD59
